Set: transferase complex
Species: Homo sapiens
Database: Harmonizome dataset COMPARTMENTS Curated Protein Localization Evidence Scores
Description: A protein complex capable of catalyzing the transfer of a group, e.g. a methyl group, glycosyl group, acyl group, phosphorus-containing, or other groups, from one compound (generally regarded as the donor) to another compound (generally regarded as the acceptor). (Gene Ontology, GO_1990234)
Set type: cellular component
Association: protein-cellular component associations by integrating evidence from manual literature curation
Measurement: association by literature curation

Genes (535):
TAF9, RBX1, TAF7, TAF6, TAF4, TRRAP, TAF12, TAF10, KAT2A, TADA3, SUPT3H, TAF5L, TAF1, WDR5, TAF2, RUVBL1, TAF9B, RUVBL2, HCFC1, TAF5, POLR2F, POLR2E, POLR2H, POLR2L, POLR2K,
KAT8, ACTB, RNF2, CCNH, GTF2H4, GTF2H1, GTF2H2, GTF2H3, POLR2D, URI1, POLR2G, MNAT1, POLR2J, CUL7, RBBP5, DDB1, DTL, ERCC2, PPARGC1A, ERCC3, KANSL1, PHF20, MMS19, MCRS1, CDK7,
MEAF6, POLR2C, POLR2I, POLR2A, POLR2B, POLR1C, GLMN, ELOB, ANAPC10, CUL4B, RPRD1A, ANAPC11, POLR3H, TAF11, ANAPC16, KMT2A, TBP, TAF13, TAF8, SPTLC1, RECQL5, SENP3, ANAPC15, E2F6, GCOM1,
POLR3A, UBE2C, SKP1, SKIC8, CTR9, ASB4, CDC27, PRPF31, CDC26, RPRD2, CRBN, RPRD1B, CUL4A, CDC16, PAF1, TAF3, UBE2S, LAS1L, MYO6, RTF1, LEO1, CDC23, TBPL1, POLR3C, ANAPC5,
ANAPC4, ANAPC7, PEX2, EPC1, RPAP2, POLR3GL, TEX10, INO80C, TRPC4AP, FBXW5, ORMDL3, OGT, MAX, OS9, ANAPC2, PELP1, POLR3B, POLR3E, POLR3D, CDC73, POLR3G, POLR3F, ING3, MGA, KAT5,
BACC1, CHD8, ANAPC13, ANAPC1, ERCC8, CUL2, KAT2B, POLE3, POLE4, FBXW8, DDB2, ELP4, ELP3, INTS3, GTF2A1, VCP, AMFR, INTS11, GTF2A2, INTS10, INTS12, DERL1, INTS1, BUB1B, INTS4,
INTS2, INTS6, INTS7, INTS9, GTF2F1, INTS8, ELP1, INTS5, BRPF1, BARD1, FBXO6, RNF7, BRPF3, PPP1CA, NAA11, FBXL15, BRCA1, PPP1CB, FBXO9, EZH1, CCNF, SPTSSB, ENC1, PPP1CC, DCAF17,
FBXO27, STK38, DCAF16, FBXO4, DPY30, KLHL20, KLHL22, TNFAIP1, DCAF10, DCAF11, DCAF12, NAA15, POLR1D, KLHL21, FBXW7, DCAF13, SPTSSA, SETD1A, SETD1B, EZH2, YEATS4, EED, DCAF4, DCAF8, KLHL42,
KLHL12, KLHL41, TADA2A, ASXL2, KLHL3, KLHL8, KLHL9, BTRC, ASH2L, ENY2, HDAC2, COMMD1, ZER1, DCAF5, DCAF6, CUL3, KLHL25, AEBP2, CUL1, CUL5, KLHL13, NAA30, KCTD13, TAF6L, FBXO44,
NAA35, ING5, RBBP4, TADA1, RBBP7, DCAF7, FBXO17, BRD8, SPTLC3, SPOP, KAT6A, ACTL6A, DMAP1, ATXN7L3, SUZ12, GAN, FBXL5, USP22, KAT6B, SPTLC2, FBXL19, KMT2E, KLHL7, SUPT7L, USP33,
SKP2, EP400, FBXL3, FBXO31, SAP130, USP47, BRD1, KEAP1, WDR82, NAA38, SPOPL, MORF4, FBXW11, CXXC1, SGF29, FBXL7, FBXO25, CDK13, NAA16, NAA10, POLR3K, FBXO2, POLR1H, CDK12, KCTD10,
POLR1F, ELP2, CCNK, TENT2, KLHL2, POLR1E, CUL9, CDK9, RNF40, PIK3CG, KDM6A, PRMT5, BABAM2, CLNS1A, SNRPN, SNRPB, SNRPF, SNRPG, UBE2A, KMT2B, SNRPE, CCNT1, BRCC3, BMI1, FNTA,
PIK3CA, POLD3, MAD2L2, PAGR1, SNRPD3, SUPT20H, SNRPD2, NCOA6, DPM3, SNRPD1, POLE2, CCNY, DPM2, CHRAC1, MSL1, DPM1, POLE, MSL3, SHARPIN, MSL2, PAXIP1, RNF31, RNF20, UBE2B, TADA2B,
CDK14, BAGE3, REV3L, MEN1, WDR77, CRCP, BCCIP, ZNF768, CAND1, RBCK1, PRKACA, EPC2, PIK3R1, ERCC1, ERCC4, PIK3R6, TAF1L, GTF2A1L, CCNC, ATG3, IKBKG, POLR1G, HDAC9, YEATS2, SEM1,
DR1, KAT14, MAP3K7, POLR1A, GTF2E2, TAF4B, MBIP, TAF7L, PIK3R5, GTF2F2, JARID2, TRMT61B, ASB2, TRMT61A, NEXMIF, NEURL2, MTF2, FBXO15, POLD1, CBX5, PHF19, PRKAR2A, PRKAR1A, CHM, JADE1,
CDK2, FBXO11, PFKM, FBXO10, STUB1, ACVR1, FBXO7, WWP1, TSPAN17, ING4, CBX2, PFKL, PRKN, PIK3CD, CBX8, SPCS1, CHURC1, UBE4B, CBX4, CDK4, ABAT, ERC1, PFKFB1, DYRK2, UBE2N,
TRAF7, BRAP, RNF8, FBXO8, CCND2, PHKG2, PRKAR1B, KAT7, PGGT1B, KANSL3, UBE2E1, SMURF2, PCGF2, PCGF6, RING1, FBXO21, PRPS1, FBXW4, FBXO24, KANSL2, PRKAB2, IKBKB, MTOR, ARIH1, AKAP4,
UBE2L3, RNF11, PEDS1-UBE2V1, PRKACB, PHC2, PHC3, CHUK, PEDS1, DCUN1D1, LMO7, RCHY1, RNF168, JADE2, MAT2B, ACVR1C, JADE3, PHC1, RNF144B, SUGT1, CCND3, CCND1, OSTC, CDK5R2, GPR37, RPN1,
RPN2, POLD2, DAD1, MAGT1, UBE4A, PYCARD, MRGBP, POLG, TOPORS, CACUL1, FBXL4, CDK5R1, CBX7, CHML, UBE2D1, UBE2D2, OTULIN, CBLL1, WWP2, ZNF335, MAT2A, RABGGTB, RABGGTA, STT3B, STT3A,
BRD4, PRKAA1, CDKN1A, TUSC3, ZDHHC9, GOLGA7, PRKAG1, ZZZ3, PRKAG2, PYDC1, CDK5, TRIM40, PHKA2, CDK6, DDOST, NEDD4, PIK3C3, ULK3, PIK3C2B, INSR, ULK2, ATG13, ULK1, PIK3C2A, PIK3C2G,
TGFBR2, ENG, TGFBR1, TRAF2, IRS1, PIK3CB, UBR2, KANSL1L, SPCS2, SPCS3, CCNE1, MIB2, EEA1, GTF2H5, RAPGEF3, PRPS2, FBXL12, PRKAR2B, PRPSAP1, KRTCAP2, PRKAB1, RAPGEF4, OGDH, UBR1, GTF2H2C,
EP300, PRKAG3, PHKB, DLST, PHKG1, PIK3R2, CREBBP, PIK3R3, VAC14, PRPSAP2
